# LINC00641

Organism: Homo sapiens
Source: Enrichr library lncHUB lncRNA Co-Expression
Set type: genes whose expression correlates most with the named gene across public RNA-seq samples
Resource: https://amp.pharm.mssm.edu/lnchub/

Genes (100):
ADAM22, ADGRB3, AMER2, APBB1, APC, ARHGEF9, ASTN1, ATP6V1G2, B3GAT1, BSN, C14orf132, CACNG7, CADM2, CCDC88A, CDH10, CLASP2, CLCN6, CLIP3, CNKSR2, CNTN1, CTNND2, CYP46A1, DENND5A, DGKB, DLG4,
DNAJC18, DNAJC6, DNM3, DPP6, ELAVL3, FAM168A, FAM171B, FMN2, FUT9, GNAO1, GPM6A, GPM6B, GPR75, ICA1L, IGIP, JPH4, KCNB1, KCNJ9, KIAA0408, KIF1A, KIF1B, KIF3A, KIF3C, KIF5C, KLC1,
LASP1NB, LHFPL4, LRRC4C, LRRTM2, LSAMP, MAP1A, MAP2, MAPT, MTURN, NALCN, NAP1L3, NCAM1, NOVA2, NRXN1, NRXN2, OTUD7A, PDZD4, PHYHIPL, PIANP, PNMA2, PNMA8C, POU6F1, PPP2R2B, QKI, RAB6B,
RTN1, RTN3, RUFY2, RUFY3, SCAMP5, SEPTIN3, SH3GL2, SHISA7, SLC9A6, SMIM45, SNAP91, SV2A, SYNJ1, SYT11, TCEAL2, THRA, TMOD2, TSPAN7, TSPYL4, TTBK2, UNC13A, VAMP2, WASF3, ZDHHC17, ZNF25
